Organism: Mus musculus
Source: Alliance of Genome Resources disease annotations
Evidence codes: IEA electronic annotation

Associated genes (2):
- Trappc2 (trafficking protein particle complex 2): implicated via orthology, IEA based on TRAPPC2 (Hsa), TRS20 (Sce)
- Trappc2b (trafficking protein particle complex 2B): implicated via orthology, IEA based on TRAPPC2 (Hsa), TRS20 (Sce)

Disease: X-linked spondyloepiphyseal dysplasia tarda
A spondyloepiphyseal dysplasia that is characterized by impaired growth of bones of the spine and the ends of long bones in the arms and legs and has material basis in mutation in the SEDL gene on chromosome Xp22.
Identifier: DOID:0080362
Synonyms: SED tarda, X-linked; X-linked SED; X-linked SEDT
Parent terms: is a spinal disease; is a X-linked recessive disease; is a spondyloepiphyseal dysplasia tarda
